gfer
Homo sapiens, Harmonizome dataset GeneRIF Biological Term Annotations

growth factor, augmenter of liver regeneration. The hepatotrophic factor designated augmenter of liver regeneration (ALR) is thought to be one of the factors responsible for the extraordinary regenerative capacity of mammalian liver. It has also been called hepatic regenerative stimulation substance (HSS). The gene resides on chromosome 16 in the interval containing the locus for polycystic kidney disease (PKD1). The putative gene product is 42% similar to the scERV1 protein of yeast. The yeast scERV1 gene had been found to be essential for oxidative phosphorylation, the maintenance of mitochondrial genomes, and the cell division cycle. The human gene is both the structural and functional homolog of the yeast scERV1 gene. [provided by RefSeq, Jul 2008] (NCBI Entrez Gene Database, 2671)

Set type: biological term
Association: gene-biological term associations from literature-supported statements describing functions of genes
Measurement: association by literature curation

Genes (2):
BNIPL GFER
